Set: CDK20 human kinase ARCHS4 coexpression
Species: Homo sapiens
Database: Enrichr library ARCHS4 Kinases Coexp
Set type: genes whose expression correlates most with the named gene across public RNA-seq samples
Resource: http://amp.pharm.mssm.edu/archs4

Genes (299):
ABCB9, ABI2, AC007347.1, AC007881.4, AC008753.3, AC026369.1, AC129778.2, ACSL6, ACTL6B, ACTR1A, ALMS1P1, AP000568.2, AP000641.1, APBA2, APBB1, APBB3, APC, APC2, APLP1, ARK2C, ARL3, ARVCF, ASPHD1, ASTN1, ATAT1,
ATL1, ATP6V0A1, ATP6V0B, ATP6V1B1, ATP6V1G2, BAZ2B, BDKRB1, BEX1, BEX2, BEX4, BLCAP, BMERB1, BNIP3P1, BSCL2, C18orf32, CACNB3, CCDC40, CCNI, CD200, CDH2, CDK5R1, CELF3, CELF5, CHD9, CHIAP2,
CRMP1, CTD-2062F14.2, CTD-2245F17.3, CXXC4, DCTN2, DENND6B, DLGAP4, DNALI1, DNER, DPF1, DPP10, DPYSL5, DRAXIN, DRC5, DRP2, DUOX1, DYM, DYNC2I1, DYNLT2B, E2F3, EIF1B, ELAVL4, ENO1P2, ENO2, EPHA8,
EPHB1, FAM227A, FAM229A, FAM241B, FBLL1, FBXO16, FBXO21, FBXW7, FEZ1, FIMP1, FNBP1L, FOXRED1, FSD1, FSTL5, FXYD6, FZD3, GAD1, GALNT16, GATD1, GDAP1, GDAP1L1, GET1, GFOD2, GLRA2, GNG2,
GNG3, GNG4, GPC2, GPM6A, GPR153, GPR173, GPSM1, GRIA4, GRIN2D, GSTA4, GTF2IP1, H2BW2, HDAC9, HINT1, HPCAL4, HS3ST4, HSD11B1L, HSDL1, HSPE1P9, IFT43, INA, IRX4, IRX5, JAKMIP2, JPT1,
KBTBD6, KCNH8, KCNJ16, KCNJ5, KCNT2, KIF21A, KIF3A, KIF5C, KIFAP3, KLC1, KLHDC10, KRT42P, LASP1NB, LDOC1, LHFPL4, LINGO1, LINGO2, LL0XNC01-16G2.1, LRRC24, LRRC49, LRRC4C, LY6H, MAB21L3, MAGED1, MAGED2,
MAGED4, MAGED4B, MAGEF1, MAGEH1, MAP1B, MAP1LC3B, MAP2, MAP6, MAPK10, MATCAP1, MIEF2, MLLT11, MPND, MYT1, NACAD, NAP1L3, NCAM1, NDRG4, NDUFA5, NECAP1, NGRN, NIPSNAP1, NLGN2, NLGN3, NPM1P17,
NPRL2, NREP, NRN1, ONECUT1, OR9Q1, PAAF1, PAFAH1B3, PAK3, PARP6, PCBP4, PCCA, PCDH17, PCDH20, PCDHA11, PCDHA12, PCDHA6, PCDHB2, PHB1P5, PHF21B, PI4KAP2, PIK3R3, PJA1, PNMA1, PNMA2, POU2F1,
PSMD12P1, PSPHP1, PTDSS2, PTPN5, PTPRN2, PTS, RALGPS1, RBFOX2, RBM25, REEP1, REEP2, RFX3, RHBDD2, RIC8B, RIMS1, RLIG1, ROGDI, RP1-313L4.4, RP11-147I11.1, RP11-17M15.2, RP11-208G20.2, RP11-325O24.5, RP11-477G18.2, RP11-494M8.1, RP11-696L21.2,
RP3-403A15.5, RPS15AP17, RTL5, RTN1, RTN3, RTN3P1, RUFY3, SAPCD1, SARAF, SAT2, SAXO4, SCAMP4, SEC11C, SEPTIN3, SEZ6L2, SHISA7, SKOR1, SLC16A14, SLITRK1, SMIM10L2B, SNTG1, SPATA33, SRGAP3, SRP9, SRRM3,
STAG2, STK3, STMN4, STOX2, SVOP, SYT1, SYT11, SYT3, TAGLN3, TCEAL5, TDRD6, TERF2IP, TIMM13, TLX3, TMEM121B, TMEM130, TMEM35A, TMEM59L, TMSB15A, TMUB2, TNFAIP1, TRAPPC4, TRO, TSLIG1, TTC3,
TTC9B, TUBA1A, TUBB2A, TUBB2B, TUBB3, TUNAR, TYW5, UCHL1, UGGT1, UNC80, USP11, VPS37D, WASF1, WBP4, WDR86, WNK3, WSB1, YWHAQ, ZFP82, ZNF195, ZNF516, ZNF540, ZNF579, ZNF74
